# epithelial-stromal TGFBI dystrophy

Organism: Homo sapiens
Source: DISEASES (Jensen lab), knowledge channel; confidence from 1 to 5

A corneal dystrophy that is characterized by abnormal deposition of proteins in the cornea and is caused by mutations in TGFBI gene of chromosome 5q.

Genes annotated directly (3):
- APOE (apolipoprotein E): confidence 4, AmyCo
- TGFBI (transforming growth factor beta induced): confidence 4, AmyCo | confidence 5, MedlinePlus
- CLU (clusterin): confidence 4, AmyCo

Further genes annotated to more specific terms (8):
ACTA2 APCS C3 C9 CST3 GSN LTF SERPINA1

Identifier: DOID:0060441
Parent terms: is a corneal dystrophy
Child terms with annotated genes: granular corneal dystrophy (1); lattice corneal dystrophy (10)
